Capra hircus: curated Gene Ontology annotations (part 2 of 2)
Source: UniProt-GOA
Evidence codes: EXP inferred from experiment; IDA direct assay; IEP expression pattern; IMP mutant phenotype; IPI physical interaction; ISS sequence or structural similarity; NAS non-traceable author statement

negative regulation of single-species biofilm formation in or on host organism (biological process, GO:1900229)
- LTF: involved in, ISS

negative regulation of skeletal muscle tissue development (biological process, GO:0048642)
- TGF beta: involved in, ISS

negative regulation of smooth muscle cell apoptotic process (biological process, GO:0034392)
- IGF1: involved in, ISS

negative regulation of smooth muscle contraction (biological process, GO:0045986)
- ADRB3: involved in, ISS

negative regulation of transcription by RNA polymerase II (biological process, GO:0000122)
- HMGI-C: involved in, ISS

negative regulation of translation (biological process, GO:0017148)
- RIDA: involved in, ISS

negative regulation of tumor necrosis factor (ligand) superfamily member 11 production (biological process, GO:2000308)
- LTF: involved in, ISS

negative regulation of tumor necrosis factor production (biological process, GO:0032720)
- GHRL: involved in, ISS

oncogene-induced cell senescence (biological process, GO:0090402)
- HMGI-C: involved in, ISS

ovarian follicle development (biological process, GO:0001541)
- FOXL2: involved in, ISS; involved in, IEP PMID:12471206
- KIT: involved in, ISS

peptide hormone secretion (biological process, GO:0030072)
- PRL: involved in, ISS (occurs in mammary gland fat; happens during lactation)

peptidyl-cysteine S-nitrosylation (biological process, GO:0018119)
- NOS2: involved in, ISS

phagocytosis (biological process, GO:0006909)
- LEP: involved in, ISS

phosphate-containing compound metabolic process (biological process, GO:0006796)
- TGF beta: involved in, ISS

pigmentation (biological process, GO:0043473)
- KIT: involved in, ISS

positive regulation of B cell proliferation (biological process, GO:0030890)
- IL4: involved in, ISS

positive regulation of D-glucose import across plasma membrane (biological process, GO:0046326)
- IGF1: involved in, ISS

positive regulation of DNA-templated transcription (biological process, GO:0045893)
- FOXL2: involved in, IDA PMID:16720712
- PPARGC1A: involved in, ISS
- cdk2: involved in, ISS

positive regulation of ERK1 and ERK2 cascade (biological process, GO:0070374)
- ADRB3: involved in, ISS
- CHI3L1: involved in, ISS

positive regulation of MAPK cascade (biological process, GO:0043410)
- ADRB3: involved in, ISS
- IGF1: involved in, ISS
- GHRL: involved in, ISS
- LEP: involved in, ISS

positive regulation of MHC class II biosynthetic process (biological process, GO:0045348)
- IL4: involved in, ISS

positive regulation of SMAD protein signal transduction (biological process, GO:0060391)
- TGF beta: involved in, ISS

positive regulation of T cell proliferation (biological process, GO:0042102)
- IL4: involved in, ISS
- LEP: involved in, ISS

positive regulation of T-helper 1 cell cytokine production (biological process, GO:2000556)
- IL18: involved in, ISS
- IL1B: involved in, ISS

positive regulation of TOR signaling (biological process, GO:0032008)
- LEP: involved in, ISS

positive regulation of angiogenesis (biological process, GO:0045766)
- CXCR3: involved in, ISS
- CHI3L1: involved in, ISS

positive regulation of apoptotic process (biological process, GO:0043065)
- FOXL2: involved in, ISS
- TNF: involved in, ISS

positive regulation of appetite (biological process, GO:0032100)
- GHRL: involved in, ISS

positive regulation of autophagy (biological process, GO:0010508)
- IFNG (Interferon gamma): involved in, ISS

positive regulation of blood vessel endothelial cell migration (biological process, GO:0043536)
- TGF beta: involved in, ISS

positive regulation of bone mineralization involved in bone maturation (biological process, GO:1900159)
- LTF: involved in, ISS

positive regulation of cartilage development (biological process, GO:0061036)
- BMPR-IB: involved in, ISS
- BMPRIB: involved in, ISS
- BMPR1B: involved in, ISS
- D3K2V6: involved in, ISS
- B5AFX6: involved in, ISS

positive regulation of cell migration (biological process, GO:0030335)
- TGF beta: involved in, ISS

positive regulation of cell population proliferation (biological process, GO:0008284)
- IGF1: involved in, ISS
- CXCR3: involved in, ISS
- TGF beta: involved in, ISS

positive regulation of chemotaxis (biological process, GO:0050921)
- CXCR3: involved in, ISS
- TGF beta: involved in, ISS

positive regulation of chondrocyte proliferation (biological process, GO:1902732)
- LTF: involved in, ISS

positive regulation of collagen biosynthetic process (biological process, GO:0032967)
- TGF beta: involved in, ISS

positive regulation of cytosolic calcium ion concentration (biological process, GO:0007204)
- GHRL: involved in, ISS

positive regulation of dendritic cell cytokine production (biological process, GO:0002732)
- KIT: involved in, ISS

positive regulation of epidermal growth factor receptor signaling pathway (biological process, GO:0045742)
- TGF beta: acts upstream of, ISS

positive regulation of epithelial to mesenchymal transition (biological process, GO:0010718)
- TGF beta: involved in, ISS

positive regulation of establishment of endothelial barrier (biological process, GO:1903142)
- PROC: involved in, ISS

positive regulation of fatty acid biosynthetic process (biological process, GO:0045723)
- PRL: involved in, ISS (occurs in mammary gland; happens during lactation)

positive regulation of fibroblast migration (biological process, GO:0010763)
- TGF beta: involved in, ISS

positive regulation of flagellated sperm motility involved in capacitation (biological process, GO:0060474)
- DEFB1: involved in, ISS

positive regulation of gene expression (biological process, GO:0010628)
- Pou5f1: involved in, ISS
- HMGI-C: involved in, ISS
- SRY (Sex-determining region Y protein): involved in, ISS
- PRL: involved in, ISS (occurs in mammary gland; happens during lactation)

positive regulation of glycogen biosynthetic process (biological process, GO:0045725)
- IGF1: involved in, ISS

positive regulation of inflammatory response (biological process, GO:0050729)
- IL18: involved in, ISS

positive regulation of insulin secretion (biological process, GO:0032024)
- GHRL: involved in, ISS

positive regulation of interleukin-12 production (biological process, GO:0032735)
- LEP: involved in, ISS

positive regulation of interleukin-17 production (biological process, GO:0032740)
- TGF beta: involved in, ISS

positive regulation of interleukin-6 production (biological process, GO:0032755)
- LEP: involved in, ISS
- NOS2: involved in, ISS

positive regulation of interleukin-8 production (biological process, GO:0032757)
- LEP: involved in, ISS
- NOS2: involved in, ISS
- CHI3L1: involved in, ISS

positive regulation of isotype switching to IgA isotypes (biological process, GO:0048298)
- TGF beta: involved in, ISS

positive regulation of isotype switching to IgE isotypes (biological process, GO:0048295)
- IL4: involved in, ISS

positive regulation of isotype switching to IgG isotypes (biological process, GO:0048304)
- IL4: involved in, ISS

positive regulation of lamellipodium assembly (biological process, GO:0010592)
- MSTN: involved in, ISS

positive regulation of leukocyte adhesion to vascular endothelial cell (biological process, GO:1904996)
- ITGB2: involved in, ISS

positive regulation of lipid catabolic process (biological process, GO:0050996)
- ADRB3: involved in, ISS

positive regulation of macroautophagy (biological process, GO:0016239)
- IL4: involved in, ISS

positive regulation of macrophage chemotaxis (biological process, GO:0010759)
- MSTN: involved in, ISS

positive regulation of mast cell cytokine production (biological process, GO:0032765)
- KIT: involved in, ISS

positive regulation of neurotransmitter secretion (biological process, GO:0001956)
- BGLAP: involved in, ISS

positive regulation of osteoblast differentiation (biological process, GO:0045669)
- LTF: involved in, ISS

positive regulation of osteoblast proliferation (biological process, GO:0033690)
- LTF: involved in, ISS

positive regulation of p38MAPK cascade (biological process, GO:1900745)
- LEP: involved in, ISS

positive regulation of phosphatidylinositol 3-kinase/protein kinase B signal transduction (biological process, GO:0051897)
- LEP: involved in, ISS
- CHI3L1: involved in, ISS

positive regulation of protein import into nucleus (biological process, GO:0042307)
- TGF beta: involved in, ISS

positive regulation of protein metabolic process (biological process, GO:0051247)
- TGF beta: involved in, ISS

positive regulation of protein serine/threonine kinase activity (biological process, GO:0071902)
- HMGI-C: involved in, ISS (has input DNA-dependent protein kinase complex; part of regulation of double-strand break repair via nonhomologous end joining)

positive regulation of protein-containing complex assembly (biological process, GO:0031334)
- TGF beta: involved in, ISS

positive regulation of receptor signaling pathway via JAK-STAT (biological process, GO:0046427)
- LEP: involved in, ISS

positive regulation of receptor signaling pathway via STAT (biological process, GO:1904894)
- IL6: involved in, ISS

positive regulation of release of sequestered calcium ion into cytosol (biological process, GO:0051281)
- CXCR3: involved in, ISS

positive regulation of response to food (biological process, GO:0032097)
- GHRL: involved in, ISS

positive regulation of stem cell proliferation (biological process, GO:2000648)
- HMGI-C: involved in, ISS

positive regulation of steroid biosynthetic process (biological process, GO:0010893)
- CGA: involved in, ISS

positive regulation of superoxide anion generation (biological process, GO:0032930)
- TGF beta: involved in, ISS
- GH: involved in, ISS

positive regulation of synapse assembly (biological process, GO:0051965)
- GHRL: involved in, ISS

positive regulation of transcription by RNA polymerase II (biological process, GO:0045944)
- FOXL2: involved in, ISS
- IL4: involved in, ISS
- PPARGC1A: involved in, ISS
- HMGI-C: involved in, ISS
- TGF beta: involved in, ISS

positive regulation of translation (biological process, GO:0045727)
- RBM3: involved in, ISS

positive regulation of tumor necrosis factor production (biological process, GO:0032760)
- LEP: involved in, ISS

positive regulation of type II interferon production (biological process, GO:0032729)
- IL18: involved in, ISS
- IL1B: involved in, ISS

potassium ion transport (biological process, GO:0006813)
- cdk2: involved in, ISS

progesterone metabolic process (biological process, GO:0042448)
- CYP17A1: involved in, ISS

prolactin secretion (biological process, GO:0070459)
- VIP: involved in, ISS

prostaglandin metabolic process (biological process, GO:0006693)
- GSTP1: involved in, ISS

prostaglandin secretion (biological process, GO:0032310)
- LEP: involved in, ISS
- NOS2: involved in, ISS

protein localization to nuclear inner membrane (biological process, GO:0036228)
- TMEM147: involved in, ISS

protein phosphorylation (biological process, GO:0006468)
- cdk2: involved in, ISS

protein sumoylation (biological process, GO:0016925)
- SUMO1 (Small ubiquitin-related modifier): involved in, ISS

proteoglycan biosynthetic process (biological process, GO:0030166)
- BMPR-IB: involved in, ISS
- BMPRIB: involved in, ISS
- BMPR1B: involved in, ISS
- D3K2V6: involved in, ISS
- B5AFX6: involved in, ISS

proton motive force-driven ATP synthesis (biological process, GO:0015986)
- MT-ATP6: involved in, ISS

proton transmembrane transport (biological process, GO:1902600)
- MT-ATP6: involved in, ISS

reactive oxygen species metabolic process (biological process, GO:0072593)
- SOD1: involved in, ISS

receptor catabolic process (biological process, GO:0032801)
- TGF beta: involved in, ISS

receptor internalization (biological process, GO:0031623)
- ITGB2: involved in, ISS

regulation of DNA-templated transcription (biological process, GO:0006355)
- HMGI-C: involved in, ISS

regulation of angiogenesis (biological process, GO:0045765)
- LEP: involved in, ISS

regulation of apoptotic process (biological process, GO:0042981)
- TMEM147: involved in, IMP PMID:27337943

regulation of bone remodeling (biological process, GO:0046850)
- LEP: involved in, ISS

regulation of brown fat cell differentiation (biological process, GO:0090335)
- LEP: involved in, ISS

regulation of cell cycle (biological process, GO:0051726)
- LEP: involved in, ISS

regulation of cell cycle process (biological process, GO:0010564)
- HMGI-C: involved in, ISS

regulation of cell population proliferation (biological process, GO:0042127)
- GHRL: involved in, ISS

regulation of cell shape (biological process, GO:0008360)
- KIT: involved in, ISS

regulation of cytokine production (biological process, GO:0001817)
- LTF: involved in, ISS
- TMEM147: involved in, IMP PMID:27337943
- TMEM63A: involved in, IMP PMID:25879191

regulation of cytokine production involved in inflammatory response (biological process, GO:1900015)
- LEP: involved in, ISS
- NOS2: involved in, ISS

regulation of endothelial cell proliferation (biological process, GO:0001936)
- LEP: involved in, ISS

regulation of glucagon secretion (biological process, GO:0070092)
- IL6: involved in, ISS

regulation of immune response (biological process, GO:0050776)
- IL4: involved in, ISS

regulation of insulin secretion (biological process, GO:0050796)
- IL6: involved in, ISS

regulation of mononuclear cell proliferation (biological process, GO:0032944)
- TMEM147: involved in, IMP PMID:27337943
- TMEM63A: involved in, IMP PMID:25879191

regulation of natural killer cell activation (biological process, GO:0032814)
- LEP: involved in, ISS

regulation of natural killer cell mediated cytotoxicity (biological process, GO:0042269)
- LEP: involved in, ISS

regulation of natural killer cell proliferation (biological process, GO:0032817)
- LEP: involved in, ISS

regulation of nitric oxide biosynthetic process (biological process, GO:0045428)
- TMEM147: involved in, IMP PMID:27337943
- TMEM63A: involved in, IMP PMID:25879191

regulation of nitric-oxide synthase activity (biological process, GO:0050999)
- LEP: involved in, ISS

regulation of phagocytosis (biological process, GO:0050764)
- TMEM147: involved in, IMP PMID:27337943
- TMEM63A: involved in, IMP PMID:25879191

regulation of response to food (biological process, GO:0032095)
- GHRL: involved in, ISS

regulation of signaling receptor activity (biological process, GO:0010469)
- CGA: involved in, ISS

regulation of stem cell population maintenance (biological process, GO:2000036)
- HMGI-C: involved in, ISS

regulation of testosterone biosynthetic process (biological process, GO:2000224)
- BGLAP: involved in, ISS

regulation of translation (biological process, GO:0006417)
- RBM3: involved in, ISS

regulation of tumor necrosis factor production (biological process, GO:0032680)
- LTF: involved in, ISS

removal of superoxide radicals (biological process, GO:0019430)
- SOD1: involved in, ISS
- MB: involved in, ISS

respiratory electron transport chain (biological process, GO:0022904)
- PPARGC1A: involved in, ISS

response to activity (biological process, GO:0014823)
- IL6: involved in, ISS

response to cholesterol (biological process, GO:0070723)
- TGF beta: involved in, ISS

response to cold (biological process, GO:0009409)
- RBM3: involved in, ISS
- HSPA2 (Heat shock-related 70 kDa protein 2): involved in, ISS
- hspA2 (Heat shock-related 70 kDa protein 2): involved in, ISS

response to copper ion (biological process, GO:0046688)
- IL1A: involved in, ISS

response to estradiol (biological process, GO:0032355)
- TGF beta: involved in, ISS

response to estrogen (biological process, GO:0043627)
- GHRL: involved in, ISS

response to food (biological process, GO:0032094)
- GAST (Gastrin): involved in, ISS

response to glucose (biological process, GO:0009749)
- H9E8W0: involved in, ISS
- LPL: involved in, ISS

response to growth hormone (biological process, GO:0060416)
- IGFBP-5 (Insulin-like growth factor-binding protein 5): involved in, ISS
- AKT1 (RAC-alpha serine/threonine-protein kinase): involved in, ISS

response to heat (biological process, GO:0009408)
- HSPA2: involved in, ISS
- hspA2: involved in, ISS

response to hormone (biological process, GO:0009725)
- GHRL: involved in, ISS

response to insulin (biological process, GO:0032868)
- IGFBP3 (Insulin-like growth factor-binding protein 3): involved in, ISS
- LEP: involved in, ISS
- IGFBP2 (Insulin-like growth factor-binding protein 2): involved in, ISS

response to insulin-like growth factor stimulus (biological process, GO:1990418)
- AKT1: involved in, ISS

response to interleukin-1 (biological process, GO:0070555)
- CHI3L1: involved in, ISS

response to interleukin-6 (biological process, GO:0070741)
- CHI3L1: involved in, ISS

response to mechanical stimulus (biological process, GO:0009612)
- CHI3L1: involved in, ISS

response to muscle activity (biological process, GO:0014850)
- PPARGC1A: involved in, ISS

response to progesterone (biological process, GO:0032570)
- TGF beta: involved in, ISS

response to tumor necrosis factor (biological process, GO:0034612)
- CHI3L1: involved in, ISS

response to wounding (biological process, GO:0009611)
- TGF beta: involved in, ISS

salivary gland morphogenesis (biological process, GO:0007435)
- TGF beta: involved in, ISS

sexual reproduction (biological process, GO:0019953)
- LEP: involved in, ISS

single fertilization (biological process, GO:0007338)
- ACR: involved in, ISS

skeletal muscle satellite cell migration (biological process, GO:1902766)
- RHOA (Ras-like protein family member A): involved in, ISS

spermatogenesis (biological process, GO:0007283)
- KIT: involved in, ISS
- HSPA2: involved in, ISS

stem cell differentiation (biological process, GO:0048863)
- KIT: involved in, ISS

steroid metabolic process (biological process, GO:0008202)
- CYP17A1: involved in, ISS

surfactant secretion (biological process, GO:0160069)
- TMEM63A: involved in, ISS

tRNA thio-modification (biological process, GO:0034227)
- URM1 (Ubiquitin-related modifier 1): involved in, ISS

tRNA wobble uridine modification (biological process, GO:0002098)
- URM1: involved in, ISS

thiocyanate catabolic process (biological process, GO:0046265)
- LPO: involved in, IDA PMID:10894086

transforming growth factor beta receptor signaling pathway (biological process, GO:0007179)
- TGF beta: involved in, ISS

type B pancreatic cell proliferation (biological process, GO:0044342)
- BGLAP: involved in, ISS

unsaturated fatty acid biosynthetic process (biological process, GO:0006636)
- SCD: involved in, ISS

urea transmembrane transport (biological process, GO:0071918)
- SLC14A1: involved in, ISS

vascular endothelial growth factor production (biological process, GO:0010573)
- TNF: involved in, ISS
- IL1B: involved in, ISS
- IL6: involved in, ISS

wound healing, spreading of cells (biological process, GO:0044319)
- RHOA: involved in, ISS

zymogen activation (biological process, GO:0031638)
- MT1MMP: involved in, ISS

CatSper complex (cellular component, GO:0036128)
- HSPA2: part of, ISS

Golgi apparatus (cellular component, GO:0005794)
- TLR2: located in, ISS
- PRNP: located in, ISS
- PROC: located in, ISS

Golgi lumen (cellular component, GO:0005796)
- SDF4 (45 kDa calcium-binding protein): located in, ISS

SMAD protein complex (cellular component, GO:0071141)
- HMGI-C: part of, ISS

acrosomal vesicle (cellular component, GO:0001669)
- Q9MZB4: located in, IDA PMID:11973347
- ACR: located in, IDA PMID:11973347

alphav-beta3 integrin-IGF-1-IGF1R complex (cellular component, GO:0035867)
- IGF1: part of, ISS

axon (cellular component, GO:0030424)
- GHRL: located in, ISS

basolateral plasma membrane (cellular component, GO:0016323)
- SLC14A1: located in, ISS

blood microparticle (cellular component, GO:0072562)
- TGF beta: located in, ISS

cell surface (cellular component, GO:0009986)
- TGF beta: located in, ISS

chromatin (cellular component, GO:0000785)
- Pou5f1: located in, ISS

cyclin-dependent protein kinase holoenzyme complex (cellular component, GO:0000307)
- cdk2: part of, ISS

cytoplasm (cellular component, GO:0005737)
- GSTP1: located in, ISS
- RBM3: located in, ISS
- SOD1: located in, ISS
- A5JST3: located in, ISS
- MAPT (Microtubule-associated protein tau): located in, ISS
- BGLAP: located in, ISS
- IL1A: located in, ISS
- KITLG (Kit ligand): located in, ISS
- LPO: located in, ISS
- FASN (Fatty acid synthase): located in, ISS
- KRT25: located in, ISS
- SRY: located in, ISS
- RPS18 (Small ribosomal subunit protein uS13): located in, ISS
- SPTBN1: located in, ISS
- TGF beta: located in, ISS
- LGALS1 (Galectin-1): located in, ISS
- KRT27 (Keratin, type I cytoskeletal 27): located in, ISS
- CHI3L1: located in, ISS
- RPL21 (Large ribosomal subunit protein eL21): located in, ISS
- RIDA: located in, ISS

cytoplasmic microtubule (cellular component, GO:0005881)
- A5JST3: located in, ISS (exists during mitotic cell cycle)

cytoskeleton (cellular component, GO:0005856)
- ACTB (Beta-actin): located in, ISS

cytosol (cellular component, GO:0005829)
- IL1A: located in, ISS
- 4E-BP1: located in, ISS
- SPTBN1: located in, ISS

dendrite (cellular component, GO:0030425)
- RBM3: located in, ISS
- MAPT: located in, ISS

dense body (cellular component, GO:0097433)
- ACTB: located in, ISS

early endosome membrane (cellular component, GO:0031901)
- TMEM63A: located in, ISS

egg coat (cellular component, GO:0035805)
- ZP3: located in, IDA PMID:11973347

endoplasmic reticulum (cellular component, GO:0005783)
- PROC: located in, ISS
- CHI3L1: located in, ISS
- RPL21: located in, ISS

endoplasmic reticulum membrane (cellular component, GO:0005789)
- SCD: located in, ISS
- CYP17A1: located in, ISS
- CYP19A1: located in, ISS
- TMEM147: located in, ISS; is active in, ISS

exocytic vesicle (cellular component, GO:0070382)
- IGF1: located in, ISS

external side of plasma membrane (cellular component, GO:0009897)
- Q9MZB4: located in, IDA (produced by sperm) PMID:11973347

extracellular region (cellular component, GO:0005576)
- A5JST3: located in, ISS
- A7UMZ1: located in, ISS
- MSTN: located in, ISS
- IL4: located in, ISS
- DEFB1: located in, ISS
- A4GX98: located in, ISS
- FSHB: located in, ISS
- IGF1: located in, ISS
- IL18: located in, ISS
- BGLAP: located in, EXP PMID:6332627
- IL1A: located in, ISS
- P85170 (Cathelicidin-3.4): located in, ISS
- F8UL30: located in, ISS
- CGA: located in, ISS
- LPO: located in, IDA PMID:18191143; located in, IDA PMID:30296068; located in, IDA PMID:27398304
- GHRL: located in, ISS
- Q2PQK5: located in, ISS
- IGFBP3: located in, ISS
- LEP: located in, ISS
- TGF beta: located in, ISS
- LGALS1: located in, ISS
- GH1: located in, ISS
- IFNG: located in, ISS
- PIGR (Polymeric immunoglobulin receptor): located in, ISS
- MFGE8 (Lactadherin): located in, ISS
- IL12A (Interleukin-12 subunit alpha): located in, ISS
- GH: located in, ISS
- GAST: located in, ISS
- IL1B: located in, ISS
- CHI3L1: located in, ISS
- IGFBP2: located in, ISS
- IL6: located in, ISS

filopodium (cellular component, GO:0030175)
- KITLG: located in, ISS

focal adhesion (cellular component, GO:0005925)
- ACTB: located in, ISS

follicle-stimulating hormone complex (cellular component, GO:0016914)
- FSHB: part of, ISS
- CGA: part of, ISS

histone acetyltransferase complex (cellular component, GO:0000123)
- KANSL2 (KAT8 regulatory NSL complex subunit 2): part of, ISS

lamellipodium (cellular component, GO:0030027)
- KITLG: located in, ISS

lysosomal membrane (cellular component, GO:0005765)
- TMEM63A: located in, ISS

lysosome (cellular component, GO:0005764)
- IL1B: located in, ISS

meiotic spindle (cellular component, GO:0072687)
- HSPA2: located in, ISS

membrane (cellular component, GO:0016020)
- PTAFR (Platelet-activating factor receptor): located in, NAS PMID:11916258
- DEFB1: located in, ISS
- SCD: located in, ISS
- TLR2: located in, ISS
- GLYCAM1 (Glycosylation-dependent cell adhesion molecule 1): located in, IDA PMID:9749374
- MFGE8: located in, ISS
- ITGB2: located in, ISS

membrane raft (cellular component, GO:0045121)
- TLR2: located in, ISS
- PRNP: colocalizes with, ISS
- ITGB2: located in, ISS

microvesicle (cellular component, GO:1990742)
- DEFB1: located in, ISS

mitochondrial inner membrane (cellular component, GO:0005743)
- MT-ND4L: located in, ISS
- MT-CO2: located in, ISS
- CYP11A1: located in, ISS
- MT-CYB (Cytochrome b): located in, ISS
- MT-ND2: located in, ISS
- MT-CO1: located in, ISS

mitochondrial matrix (cellular component, GO:0005759)
- RIDA: located in, ISS

mitochondrion (cellular component, GO:0005739)
- GSTP1: located in, ISS
- KANSL2: located in, ISS
- RIDA: located in, ISS

multivesicular body (cellular component, GO:0005771)
- A5JST3: located in, ISS

nuclear chromosome (cellular component, GO:0000228)
- HMGI-C: located in, ISS

nuclear membrane (cellular component, GO:0031965)
- TMEM147: located in, ISS

nuclear speck (cellular component, GO:0016607)
- SRY: located in, ISS

nucleolus (cellular component, GO:0005730)
- SPTBN1: located in, ISS

nucleus (cellular component, GO:0005634)
- GSTP1: located in, ISS
- RBM3: located in, ISS
- FOXL2: located in, ISS
- KANSL2: located in, ISS
- SOD1: located in, ISS
- IL1A: located in, ISS
- PPARGC1A: located in, ISS
- HMGI-C: located in, ISS
- URM1: located in, ISS
- SRY: located in, ISS
- TGF beta: located in, ISS
- RIDA: located in, ISS

peroxisome (cellular component, GO:0005777)
- RIDA: located in, ISS

plasma membrane (cellular component, GO:0005886)
- MC1R (Melanocyte-stimulating hormone receptor): located in, ISS
- ACTB: located in, ISS
- MAPT: located in, ISS
- CXCR3: located in, ISS
- IGF-IR: located in, ISS
- KITLG: located in, ISS
- SLC14A1: located in, ISS
- PRNP: located in, ISS
- TMEM147: located in, IDA PMID:27337943
- SPTBN1: located in, ISS
- PIGR: located in, ISS
- TMEM63A: located in, IDA PMID:25879191; located in, ISS
- ITGB2: located in, ISS

presynapse (cellular component, GO:0098793)
- GNAI2 (Guanine nucleotide-binding protein G(i) subunit alpha-2): is active in, IDA PMID:22878538

protein-DNA complex (cellular component, GO:0032993)
- HMGI-C: part of, ISS

proton-transporting ATP synthase complex (cellular component, GO:0045259)
- MT-ATP8 (ATP synthase F(0) complex subunit 8): part of, ISS
- MT-ATP6: part of, ISS

respiratory chain complex I (cellular component, GO:0045271)
- MT-ND4L: part of, ISS

respiratory chain complex IV (cellular component, GO:0045277)
- MT-CO2: part of, ISS
- MT-CO1: part of, ISS

sarcoplasm (cellular component, GO:0016528)
- MB: located in, ISS

senescence-associated heterochromatin focus (cellular component, GO:0035985)
- HMGI-C: located in, ISS

signaling receptor complex (cellular component, GO:0043235)
- ADRB3: part of, ISS

specific granule (cellular component, GO:0042581)
- LTF: located in, ISS (part of neutrophil)

sperm midpiece (cellular component, GO:0097225)
- DEFB1: located in, ISS

transcription regulator complex (cellular component, GO:0005667)
- cdk2: part of, ISS
